Organism: Gallus gallus
Source: Gene Ontology annotations
Aspect: biological process
Evidence codes: IEA electronic annotation

Genes annotated directly: involved in, IEA (4):
PRKCA, PRKCI, PRKCH, DLL1

Further genes annotated to more specific terms (1):
GAS6

GO term: negative regulation of glial cell apoptotic process
Any process that stops, prevents, or reduces the frequency, rate, or extent of glial cell apoptotic process.
Identifier: GO:0034351
Synonyms: down regulation of glial cell apoptosis; down-regulation of glial cell apoptosis; downregulation of glial cell apoptosis
Parent terms: is a regulation of glial cell apoptotic process; is a negative regulation of apoptotic process
Regulates: negatively regulates glial cell apoptotic process
Child terms with annotated genes: negative regulation of oligodendrocyte apoptotic process (1)
